# BAG4

Organism: Homo sapiens
Source: miEAA, miRTarBase mature

microRNAs (79):
- hsa-let-7c-3p
- hsa-miR-1-3p
- hsa-miR-1202
- hsa-miR-1266-3p
- hsa-miR-133a-5p
- hsa-miR-138-5p
- hsa-miR-15a-5p
- hsa-miR-15b-5p
- hsa-miR-16-5p
- hsa-miR-183-5p
- hsa-miR-195-5p
- hsa-miR-1976
- hsa-miR-200b-3p
- hsa-miR-200c-3p
- hsa-miR-26a-5p
- hsa-miR-30a-5p
- hsa-miR-30b-5p
- hsa-miR-30c-5p
- hsa-miR-30d-5p
- hsa-miR-30e-5p
- hsa-miR-3121-5p
- hsa-miR-3123
- hsa-miR-3606-5p
- hsa-miR-3674
- hsa-miR-369-3p
- hsa-miR-3692-5p
- hsa-miR-370-3p
- hsa-miR-376a-2-5p
- hsa-miR-3925-5p
- hsa-miR-3935
- hsa-miR-3941
- hsa-miR-3942-5p
- hsa-miR-3972
- hsa-miR-424-5p
- hsa-miR-4274
- hsa-miR-429
- hsa-miR-4490
- hsa-miR-452-5p
- hsa-miR-4643
- hsa-miR-466
- hsa-miR-4672
- hsa-miR-4703-5p
- hsa-miR-4704-3p
- hsa-miR-4776-3p
- hsa-miR-4781-3p
- hsa-miR-4789-3p
- hsa-miR-4793-5p
- hsa-miR-4803
- hsa-miR-488-3p
- hsa-miR-497-5p
- hsa-miR-5006-5p
- hsa-miR-511-5p
- hsa-miR-545-5p
- hsa-miR-548ao-5p
- hsa-miR-548av-3p
- hsa-miR-548ax
- hsa-miR-548g-3p
- hsa-miR-548u
- hsa-miR-5585-5p
- hsa-miR-570-3p
- hsa-miR-590-3p
- hsa-miR-6131
- hsa-miR-625-3p
- hsa-miR-646
- hsa-miR-653-5p
- hsa-miR-6818-3p
- hsa-miR-6830-3p
- hsa-miR-6832-5p
- hsa-miR-6838-5p
- hsa-miR-6875-3p
- hsa-miR-6893-3p
- hsa-miR-7151-5p
- hsa-miR-7161-5p
- hsa-miR-8060
- hsa-miR-8068
- hsa-miR-8080
- hsa-miR-8084
- hsa-miR-921
- hsa-miR-96-5p
